# transcription by RNA polymerase I

Organism: Drosophila melanogaster
Source: Gene Ontology annotations
Aspect: biological process
Evidence codes: IBA biological aspect of ancestor; IEA electronic annotation; ISS sequence or structural similarity

The synthesis of RNA from a DNA template by RNA polymerase I (RNAP I), originating at an RNAP I promoter.

Genes annotated directly (6):
- CG11076 (uncharacterized protein): involved in, ISS PMID:38287926
- CG5815 (uncharacterized protein): involved in, IBA
- Tif-IA (Tif-IA): involved in, IEA
- Polr2F (RNA polymerase II, I and III subunit F): involved in, ISS; IBA
- TAF1B (TATA box-binding protein-associated factor RNA polymerase I subunit B): involved in, IEA
- Polr2L (RNA polymerase II, I and III subunit L): involved in, ISS; IBA

Genes annotated directly: involved in, ISS (9):
- Polr1A (RNA polymerase I subunit A)
- Polr1B (RNA polymerase I subunit B)
- Polr1C (RNA polymerase I and III subunit C)
- Polr1D (RNA polymerase I and III subunit D)
- Polr1F (RNA polymerase I subunit F)
- Polr1H (RNA polymerase I subunit H)
- Polr2E (RNA polymerase II, I and III subunit E)
- Polr2H (RNA polymerase II, I and III subunit H)
- Polr2K (RNA polymerase II, I and III subunit K)

Further genes annotated to more specific terms (3):
Polr1E, TAF1C-like, udd

Identifier: GO:0006360
Synonyms: transcription from Pol I promoter; transcription from RNA polymerase I promoter
Parent terms: is a DNA-templated transcription
Child terms with annotated genes: transcription initiation at RNA polymerase I promoter (14); transcription elongation by RNA polymerase I (12); termination of RNA polymerase I transcription (1); nucleolar large rRNA transcription by RNA polymerase I (16)
